# GOBP_ENDOPLASMIC_RETICULUM_CALCIUM_ION_HOMEOSTASIS

Organism: Homo sapiens
Source: MSigDB 2026.2.Hs, GO biological process

endoplasmic reticulum calcium ion homeostasis

Members (22):
PSEN1, TUNAR, TGM2, KCTD17, DMTN, TMCO1, THADA, ATP2A2, CCDC47, BCL2, KCNK16, CLCC1, WFS1, PACS2, BAK1, CAMK2D, RAP1GDS1, BAX, PML, HERPUD1, SELENOK, ATP2A1

Exact source: GO:0032469
